microRNA set: actin filament capping (GO:0051693)
Species: Rattus norvegicus
Database: miEAA, GO Annotations indirect mature

microRNAs (4):
- rno-miR-338-3p
- rno-miR-29c-3p
- rno-miR-21-5p
- rno-miR-293-5p
